Organism: Homo sapiens
Source: DSigDB
Evidence: ChEMBL activity

Targets (1):
- CYP3A4 (cytochrome P450 family 3 subfamily A member 4)

Compound: ISOQUINE
